Organism: Rattus norvegicus
Source: miEAA, GO Annotations indirect mature

microRNAs (8):
rno-miR-16-5p, rno-miR-15b-5p, rno-miR-181a-5p, rno-miR-30c-5p, rno-miR-34a-5p, rno-miR-30b-5p, rno-miR-30a-5p, rno-miR-1-3p

microRNA set: B cell lineage commitment (GO:0002326)
